# ZNF174 (zinc finger protein 174)

Organism: Homo sapiens
Source: ChEA3 tissue library, circulatory
Content: genes co-expressed with the factor in samples of this tissue

Co-expressed genes (300):
NUDT16L1 CMTM8 NICOL1 NRN1L ZNF232 IZUMO4 GPR19 BAAT RP11-178C3.1 WNT10B C19orf38 FAM238A RASL10A TPSD1 MRPL40P1 LYSMD2 GPR55 ARMC12 ZAR1L RP11-834C11.12 RP11-790I12.6 RP11-589N15.1 GARIN4 RP11-63A23.2 LAIR2
MTCO2P33 TMPOP1 BARX1 CTD-2200P10.3 RP11-141C7.5 TRAJ4 NOXO1 EFCAB14P1 PTP4A1P5 RP11-618I10.3 ATRIP SULT6B1 RP11-622A1.1 RP11-791G16.5 NDUFB9P1 GOLGA8F GPATCH11P1 TMPRSS11CP FOXE1 SETP7 RP11-704M14.2 RP11-164O23.5 CTD-2647E9.1 CTD-2006C1.13 RPL31P9
H2BC2P RPSAP73 CLP1 RP3-477M7.5 EMX1 FCGR1CP CYCSP44 SMIM11P1 RP11-158I9.1 EIF4E2P2 MYBPC2 TRAV5 ZMYND15 SSX5 AC004920.2 AGGF1P6 DPPA5P1 RPL37P10 GFI1 GS1-115M3.4 MESP1 CYCSP1 CTD-2057J6.2 RPL13AP OR10AA1P
CYCSP43 FOXH1 C1GALT1P1 TRBJ2-1 MRPS18CP4 AC092651.1 SUGT1P2 RPS29P12 NDUFS5P3 C1DP4 TOP3BP1 CTD-2353N24.1 RPL17P11 HIGD1AP14 RPL39P33 SH3GL3 RP6-22P16.1 RP11-561N12.2 AC074338.4 FRMD8P1 RP11-190C22.1 RP11-829H16.1 XTBD1P2 RP11-331H13.1 TMEM114
CTD-2309H9.4 ZNF735 HMGN2P24 RP11-14K2.1 OR2T11 CPA3 HIGD1AP3 LAG3 RP11-68I18.2 FADS2B RP11-366M4.17 CTC-470C15.1 RPL31P12 ITIH4 RP11-402P6.6 CNBD2 KLF2P1 NELFA ZNF582 CTC-398G3.1 HMGN2P9 HMGB3P18 SDR42E2 NDUFB4P12 RPL37P2
TEKT3 RPL21P24 CCL8 GOLGA8G HMGN2P34 RP11-156G14.6 RP11-420K14.1 PCDHB10 KLF3P1 RPS15AP18 CYCSP30 RPL39P28 EIF3KP3 HIGD1AP12 HCG4P11 TMPRSS11A RP11-410C4.1 RPS26P43 AGGF1P9 AC009362.2 RP11-1217F2.1 RP11-366M4.15 CTD-2509G16.1 NEURL1 RP11-102M11.1
TCHH SNRPEP5 MTCO3P8 RPS19P1 RPL30P11 NOXA1 CYB5AP4 RP11-446P9.1 CYCSP28 AC007325.1 CHMP4BP1 CCDC157 RP4-799P18.5 RPL37P1 CICP12 RP11-268I9.4 CRLF2 CYP21A2 AF241726.2 CTD-2299I21.1 OR4F13P RPS19P3 KAT14 POLR3GP1 RPS15AP1
ASGR2 EIF4A1P12 RP5-1118D24.2 RP11-96L14.7 C1DP2 UBE2V1P3 SMIM35 RP13-444K19.1 RP11-1094M14.7 GLS2 EIF1P6 RP11-699A7.1 PCDHB15 AC025750.5 SLC39A5 RP11-810O3.2 RP13-198D9.4 LGALS7B RP11-78H18.2 TRAJ32 OTUB2 PYCARD AOC1 RP5-1174J21.1 AC007389.2
CFAP45 CST5 RPL31P7 SYTL3 DIRC3 RP5-882O7.1 EIF1P1 CLPS HMGB1P19 FTH1P22 AL132640.1 RP11-973N13.5 RP1-273G13.2 RPS27P20 FCF1P7 RPL18AP15 RPL21P122 AC108059.2 NCF1B SKAP1 H3P36 WASHC2FP AURKAP1 RPL23AP16 MED28P4
CH17-385C13.2 FAM133CP RP4-814D15.2 SLC18A2 C1DP3 VSIG1 BP-2168N6.3 MED31 HMGN2P3 GAREM2 RP11-756A22.7 RP11-480N24.4 RP11-195F19.5 GZMA IFITM8P RP11-158D2.1 RPL23AP38 ZNF679 ARL6IP1P2 CYCSP20 TRGV4 AC068044.1 RAB40C CCDC28A-AS1 FBXO16
AC006042.8 RP11-174N3.4 RP11-214O14.1 SLC25A44 TMSB4XP2 BIK CTD-3066C23.1 ATP5PDP2 RPL31P28 FFAR1 TRAJ50 RP5-875O13.6 RP1-281H8.3 RPS17P14 IL2 DPM3 RP11-388B24.4 RP11-443I9.1 ILDR1 CEACAM4 RP11-820K3.3 RP11-457M11.6 RPS20P1 RP11-640N20.9 RPS15AP9
RNF43 HMGN2P30 RP11-402J6.3 RP5-828K20.1 AC007906.1 NUDT18 NIFKP1 TERB1 RPL35P6 CHEK2P2 TTLL10 AC005229.5 TRAJ5 CTD-3092A11.1 WNT10A TMSB10P1 FAM178B BNIP3P1 RP11-15P13.1 TSTD1 SRRM1P3 CLK2 AC139085.2 NDUFB9P2 CFHR4
